Organism: Homo sapiens
Source: Human Reference Atlas ASCT+B tables
Organ: lung

Gene markers (10):
- FANK1 (fibronectin type III and ankyrin repeat domains 1)
- CD3E (CD3 epsilon subunit of T-cell receptor complex)
- RTKN2 (rhotekin 2)
- CORO1A (coronin 1A)
- TNFRSF4 (TNF receptor superfamily member 4)
- CTLA4 (cytotoxic T-lymphocyte associated protein 4)
- CD53 (CD53 molecule)
- IL7R (interleukin 7 receptor)
- PTPRC (protein tyrosine phosphatase receptor type C)
- FOXP3 (forkhead box P3)

Protein markers (5):
- CD3E (CD3 epsilon subunit of T-cell receptor complex)
- CTLA4 (cytotoxic T-lymphocyte associated protein 4)
- FOXP3 (forkhead box P3)
- PTPRC (protein tyrosine phosphatase receptor type C)
- TNFRSF4 (TNF receptor superfamily member 4)

Cell type: regulatory T cell, lung
Located in: immune system of respiratory tract
